muscle cell of mesothoracic dorsal oblique muscle 2
Drosophila melanogaster, FlyBase phenotype annotations (phenotypic class, or the anatomical structure affected)

Any muscle cell (FBbt:00005074) that is part of some mesothoracic dorsal oblique muscle 2 (FBbt:00058361).

Identifier: FBbt:00000530
Synonyms: muscle cell of mesothoracic dorsal external oblique muscle 3; T2 deo3 cell; T2 DO2 cell
Parent terms: is a mesothoracic dorsal oblique muscle cell; is a muscle cell of dorsal oblique muscle 2; part of mesothoracic dorsal oblique muscle 2

Genes whose perturbation gives this phenotype (2):
- numb (numb): numb<15> PMID:16139215; numb<1> PMID:12756185
- Dr (Drop): Dr<Δ68> PMID:9486795
